Organism: Homo sapiens
Source: Harmonizome dataset GO Biological Process Annotations 2015
Set type: biological process

Genes (62):
- RAB33B (RAB33B, member RAS oncogene family)
- CHMP4A (charged multivesicular body protein 4A)
- ATG7 (autophagy related 7)
- TIGAR (TP53 induced glycolysis regulatory phosphatase)
- LEP (leptin)
- TRIM13 (tripartite motif containing 13)
- NENF (neudesin neurotrophic factor)
- ULK1 (unc-51 like autophagy activating kinase 1)
- IFT20 (intraflagellar transport 20)
- UCN (urocortin)
- SNW1 (SNW domain containing 1)
- ERN1 (endoplasmic reticulum to nucleus signaling 1)
- NRBP2 (nuclear receptor binding protein 2)
- SQSTM1 (sequestosome 1)
- PINK1 (PTEN induced kinase 1)
- RAB7A (RAB7A, member RAS oncogene family)
- BBS4 (Bardet-Biedl syndrome 4)
- MKKS (MKKS centrosomal shuttling protein)
- ELAPOR1 (endosome-lysosome associated apoptosis and autophagy regulator 1)
- NPC1 (NPC intracellular cholesterol transporter 1)
- WDFY3 (WD repeat and FYVE domain containing 3)
- CHMP4B (charged multivesicular body protein 4B)
- SCFD1 (sec1 family domain containing 1)
- IFT88 (intraflagellar transport 88)
- PRKAA2 (protein kinase AMP-activated catalytic subunit alpha 2)
- BBS2 (Bardet-Biedl syndrome 2)
- PPARA (peroxisome proliferator activated receptor alpha)
- SUPT5H (SPT5 homolog, DSIF elongation factor subunit)
- SNAI2 (snail family transcriptional repressor 2)
- SCOC (short coiled-coil protein)
- RAB33A (RAB33A, member RAS oncogene family)
- RALB (RAS like proto-oncogene B)
- SMURF1 (SMAD specific E3 ubiquitin protein ligase 1)
- NPY (neuropeptide Y)
- MTOR (mechanistic target of rapamycin kinase)
- PAFAH1B2 (platelet activating factor acetylhydrolase 1b catalytic subunit 2)
- NPFF (neuropeptide FF-amide peptide precursor)
- QSOX1 (quiescin sulfhydryl oxidase 1)
- MED1 (mediator complex subunit 1)
- CCK (cholecystokinin)
- CYP27B1 (cytochrome P450 family 27 subfamily B member 1)
- BECN1 (beclin 1)
- WAC (WW domain containing adaptor with coiled-coil)
- MT3 (metallothionein 3)
- KANK2 (KN motif and ankyrin repeat domains 2)
- TP53 (tumor protein p53)
- LZTS1 (leucine zipper tumor suppressor 1)
- RNF5 (ring finger protein 5)
- GHSR (growth hormone secretagogue receptor)
- RAB12 (RAB12, member RAS oncogene family)
- SPX (spexin hormone)
- RAB1B (RAB1B, member RAS oncogene family)
- CLN3 (CLN3 lysosomal/endosomal transmembrane protein, battenin)
- TRIM24 (tripartite motif containing 24)
- TBC1D14 (TBC1 domain family member 14)
- OPRM1 (opioid receptor mu 1)
- GHRL (ghrelin and obestatin prepropeptide)
- LARP1 (La ribonucleoprotein 1, translational regulator)
- SIRT1 (sirtuin 1)
- CARTPT (CART prepropeptide)
- AMBRA1 (autophagy and beclin 1 regulator 1)
- PRKCG (protein kinase C gamma)

Gene set: regulation of response to extracellular stimulus
Any process that modulates the frequency, rate or extent of a response to an extracellular stimulus. (Gene Ontology, GO_0032104)
Link: http://amigo.geneontology.org/amigo/term/GO:0032104
